Gene set: optic cup
Species: Danio rerio
Database: FishEnrichr library Phenotype GeneRIF Predicted zscore
Set type: genes predicted for the term from their co-expression with genes already linked to it

Genes (96):
myh10, fgfr2, enc3, frem3, meis1b, krt8, ewsr1a, pard6gb, cxcl12b, lama5, myo1b, sec31a, isl2a, tfap2a, greb1, dld, fzd2, ajuba, meis3, e2f7, hoxb1a, fras1, fgfr1a, rock2a, smarca4a,
gbx2, otx2b, jam3b, frem1b, zbtb16a, naca, ybx1, vclb, wls, ephb4a, dla, cdh2, mmp15b, znf503, lfng, hoxd4a, dlc, boc, dlx3b, dag1, rpl5a, col4a5, amotl2a, pitx3, zeb1b,
cyp2aa9, tfap2c, ephb4b, gli2a, fzd7a, flncb, serpinh1b, fezf2, gli2b, akt2, tbx2b, sulf1, igf2bp1, gli1, cers2b, col4a6, dusp6, alcamb, smo, plod1a, net1, cdon, notch3, nr2e1, nrarpa,
lamb1a, gpc4, ackr3b, ptch2, six3b, neurog1, cemip2, hmx1, sox9a, foxc1a, hmcn2, col18a1a, epha4a, vangl2, gatm, wnt5b, sox5, paics, fbn3, cyp26c1, mdka
